Organism: Homo sapiens
Source: Enrichr library Rare Diseases AutoRIF ARCHS4 Predictions
Set type: genes associated with a disease
Resource: https://amp.pharm.mssm.edu/geneshot/

Genes (200):
FMO3, UROC1, AGXT, PROC, GNMT, RP4-608O15.3, UGT2B7, IGFALS, RP11-407N17.3, LPA, SCP2, PLA2G12B, CFHR5, AADAC, ABCC6, ARG1, SERPINF2, CRYAA, CFHR3, KNG1, CFHR2, GATM, AGXT2, ITIH3, HGD,
C9, PBLD, GLYCTK, PCK1, BAAT, PLG, CYP4F2, C4BPA, HYAL1, F2, CFB, RBP5, TST, CYP2E1, F9, FETUB, INHBC, ASGR1, FGL1, HPR, APOH, RGN, HABP2, HRG, CYP2D6,
HSD17B6, SERPIND1, KLKB1, ASGR2, SELENOP, SERPINA1, CFI, ADH1B, CES1, GLYATL1, CYP2C9, CYP8B1, ADH1C, ACOT12, HP, C8A, FMO5, CYP4A11, CFHR1, ALDH4A1, SLC17A1, MAT1A, BHMT, A1CF, CPN2,
GLYAT, CYP2J2, F11, AKR1C4, ADH6, UGT1A3, ITIH4, TMPRSS6, C3P1, PON1, MST1, DPYS, CYP2C18, APOC4, GJB1, FTCD, C4A, MASP2, SERPINA4, APCS, SULT2A1, SHMT1, SERPINA10, AMBP, ACSM2B,
EHHADH, HPN, MST1L, SERPINC1, UGT1A4, CYP2A6, PAH, C3, UGT2B10, FGB, ACSM5, TF, HAO1, GYS2, SLC10A1, AFM, HNF4A, A1BG, APOC4-APOC2, CYB5A, ABCB4, F13B, FGA, CYP3A4, CYP4A22,
GBA3, ITIH1, ABCB11, RDH16, ACSM2A, OTC, HPX, ENTPD5, NAT2, HAO2, PRODH2, SLC22A1, UGT1A9, SLCO1B1, SLC22A7, GBP7, C2, PLGLB2, G6PC1, F12, ANG, PCK2, ACOX2, MTARC2, C8B,
PIPOX, RP11-400G3.5, CPB2, CYP2B6, HGFAC, F7, BHMT2, APOF, MBL2, TAT, SLC38A3, UGT2B15, SAA4, SLC27A2, SLC25A47, CYP2C8, C6, APOC1, ORM2, RBP4, SEC16B, TMEM176A, KHK, TFR2, NR1H4,
ALB, GC, ADH1A, DMGDH, ABCG8, SLC38A4, C5, ANGPTL3, NR1I2, ABCG5, APOA5, VTN, GPT, ADH4, ORM1, UGT1A1, AOX1, MTND4P20, MLXIPL, PON3, SLC28A1, TDO2, UGT2B4, ACMSD, APOC3

Gene set: Segawa syndrome autosomal recessive
